Pulmonary Contusion
Rattus norvegicus, Rat Genome Database disease ontology annotations

Traumatic injury to the lung, resulting in hemorrhage.

Identifier: DOID:9008414
Synonyms: lung contusion; lung contusions; pulmonary contusions
Parent terms: is a Lung Injury; is a Contusions
Evidence codes: IEP expression pattern

Genes annotated directly (2):
- Il6 (interleukin 6): IEP PMID:16044083
- Ccl2 (C-C motif chemokine ligand 2): IEP PMID:16044083
